Organism: Nakaseomyces glabratus CBS 138
Source: Gene Ontology annotations
Aspect: cellular component
Evidence codes: IEA electronic annotation

Genes annotated directly (1):
- CAGL0C02629g: located in, IEA

GO term: synaptonemal complex
A proteinaceous scaffold found between homologous chromosomes during meiosis. It consists of 2 lateral elements and a central element, all running parallel to each other. Transverse filaments connect the lateral elements to the central element.
Identifier: GO:0000795
Parent terms: is a synaptonemal structure
